microRNA set: AAGUGGG
Species: Mus musculus
Database: miEAA, miRBase Seed family mature

microRNAs (1):
mmu-miR-6949-5p
